Methyltransferase complex
Homo sapiens, Enrichr library Jensen COMPARTMENTS

Set type: proteins located in a subcellular compartment
Resource: http://compartments.jensenlab.org/

Genes (83):
- TAF7 (TATA-box binding protein associated factor 7)
- BACC1 (BPTF associated chromatin complex component 1)
- DYDC1 (DPY30 domain containing 1)
- STK38 (serine/threonine kinase 38)
- DPY30 (dpy-30 histone methyltransferase complex regulatory subunit)
- RBBP5 (RB binding protein 5, histone lysine methyltransferase complex subunit)
- WDR4 (WDR4 tRNA N7-guanosine methyltransferase non-catalytic subunit)
- METTL3 (methyltransferase 3, N6-adenosine-methyltransferase complex catalytic subunit)
- TAF6 (TATA-box binding protein associated factor 6)
- TRMT6 (tRNA methyltransferase 6 non-catalytic subunit)
- KAT8 (lysine acetyltransferase 8)
- HDAC2 (histone deacetylase 2)
- AEBP2 (AE binding protein 2)
- HCFC1 (host cell factor C1)
- SENP3 (SUMO specific peptidase 3)
- TRMT61B (tRNA methyltransferase 61B)
- CLNS1A (chloride nucleotide-sensitive channel 1A)
- SETD1B (SET domain containing 1B, histone lysine methyltransferase)
- MCRS1 (microspherule protein 1)
- WTAP (WT1 associated protein)
- METTL1 (methyltransferase 1, tRNA methylguanosine)
- CHD8 (chromodomain helicase DNA binding protein 8)
- KMT2D (lysine methyltransferase 2D)
- SNRPF (small nuclear ribonucleoprotein polypeptide F)
- SNRPG (small nuclear ribonucleoprotein polypeptide G)
- ZNF335 (zinc finger protein 335)
- E2F6 (E2F transcription factor 6)
- PAXIP1 (PAX interacting protein 1)
- TRMT61A (tRNA methyltransferase 61A)
- ASH2L (ASH2 like, histone lysine methyltransferase complex subunit)
- PPP1CC (protein phosphatase 1 catalytic subunit gamma)
- RBBP7 (RB binding protein 7, chromatin remodeling factor)
- MTF2 (metal response element binding transcription factor 2)
- WDR5 (WD repeat domain 5)
- SNRPE (small nuclear ribonucleoprotein polypeptide E)
- MAX (MYC associated transcriptional regulator X)
- JARID2 (jumonji and AT-rich interaction domain containing 2)
- RUVBL2 (RuvB like AAA ATPase 2)
- PRDM4 (PR/SET domain 4)
- PPP1CB (protein phosphatase 1 catalytic subunit beta)
- KMT2C (lysine methyltransferase 2C)
- MEN1 (menin 1)
- INO80C (INO80 complex subunit C)
- CXXC1 (CXXC finger protein 1)
- MLL4
- TAF9 (TATA-box binding protein associated factor 9)
- HDAC9 (histone deacetylase 9)
- WDR82 (WD repeat domain 82)
- CBX5 (chromobox 5)
- OGT (O-linked N-acetylglucosamine (GlcNAc) transferase)
- PRMT5 (protein arginine methyltransferase 5)
- RUVBL1 (RuvB like AAA ATPase 1)
- KDM6A (lysine demethylase 6A)
- DYDC2 (DPY30 domain containing 2)
- NCOA6 (nuclear receptor coactivator 6)
- RNF2 (ring finger protein 2)
- KMT2A (lysine methyltransferase 2A)
- PELP1 (proline, glutamate and leucine rich protein 1)
- PPP1CA (protein phosphatase 1 catalytic subunit alpha)
- SNRPD3 (small nuclear ribonucleoprotein D3 polypeptide)
- LAS1L (LAS1 like ribosome biogenesis factor)
- SNRPD1 (small nuclear ribonucleoprotein D1 polypeptide)
- EED (embryonic ectoderm development)
- SNRPB (small nuclear ribonucleoprotein polypeptides B and B1)
- TAF4 (TATA-box binding protein associated factor 4)
- ERH (ERH mRNA splicing and mitosis factor)
- KANSL1 (KAT8 regulatory NSL complex subunit 1)
- EZH2 (enhancer of zeste 2 polycomb repressive complex 2 subunit)
- SNRPD2 (small nuclear ribonucleoprotein D2 polypeptide)
- PHF20 (PHD finger protein 20)
- PRMT1 (protein arginine methyltransferase 1)
- TEX10 (testis expressed 10)
- WDR77 (WD repeat domain 77)
- KMT2E (lysine methyltransferase 2E (inactive))
- PRPF31 (pre-mRNA processing factor 31)
- RBBP4 (RB binding protein 4, chromatin remodeling factor)
- PAGR1 (PAXIP1 associated glutamate rich protein 1)
- METTL14 (methyltransferase 14, N6-adenosine-methyltransferase non-catalytic subunit)
- MGA (MAX dimerization protein MGA)
- TAF1 (TATA-box binding protein associated factor 1)
- EZH1 (enhancer of zeste 1 polycomb repressive complex 2 subunit)
- SETD1A (SET domain containing 1A, histone lysine methyltransferase)
- ACTB (actin beta)
